# insulin receptor substrate binding (GO:0043560)

Organism: Homo sapiens
Source: miEAA, GO Annotations indirect mature

microRNAs (346):
hsa-let-7a-2-3p, hsa-let-7a-5p, hsa-let-7b-5p, hsa-let-7c-5p, hsa-let-7d-5p, hsa-let-7e-5p, hsa-let-7f-5p, hsa-let-7g-3p, hsa-let-7g-5p, hsa-let-7i-5p, hsa-miR-100-5p, hsa-miR-105-5p, hsa-miR-10b-3p, hsa-miR-122-5p, hsa-miR-1226-3p, hsa-miR-124-3p, hsa-miR-1253, hsa-miR-1255a, hsa-miR-1255b-5p, hsa-miR-125b-1-3p, hsa-miR-125b-2-3p, hsa-miR-125b-5p, hsa-miR-1271-5p, hsa-miR-1275, hsa-miR-1277-5p,
hsa-miR-1281, hsa-miR-129-5p, hsa-miR-1294, hsa-miR-1305, hsa-miR-133a-3p, hsa-miR-133b, hsa-miR-138-5p, hsa-miR-139-5p, hsa-miR-140-5p, hsa-miR-141-3p, hsa-miR-143-3p, hsa-miR-145-5p, hsa-miR-1468-3p, hsa-miR-150-3p, hsa-miR-152-3p, hsa-miR-15a-5p, hsa-miR-15b-3p, hsa-miR-15b-5p, hsa-miR-16-5p, hsa-miR-181a-5p, hsa-miR-181b-5p, hsa-miR-181c-5p, hsa-miR-181d-5p, hsa-miR-182-5p, hsa-miR-1827,
hsa-miR-183-5p, hsa-miR-185-5p, hsa-miR-18a-3p, hsa-miR-1908-5p, hsa-miR-190a-3p, hsa-miR-1910-3p, hsa-miR-1913, hsa-miR-192-5p, hsa-miR-194-5p, hsa-miR-195-5p, hsa-miR-196a-5p, hsa-miR-200a-3p, hsa-miR-200c-3p, hsa-miR-202-3p, hsa-miR-203a-3p, hsa-miR-2054, hsa-miR-206, hsa-miR-21-5p, hsa-miR-214-5p, hsa-miR-215-5p, hsa-miR-217-5p, hsa-miR-218-5p, hsa-miR-22-3p, hsa-miR-221-5p, hsa-miR-223-3p,
hsa-miR-223-5p, hsa-miR-224-3p, hsa-miR-224-5p, hsa-miR-2467-3p, hsa-miR-25-5p, hsa-miR-2682-5p, hsa-miR-26a-1-3p, hsa-miR-26a-5p, hsa-miR-26b-5p, hsa-miR-27a-3p, hsa-miR-302a-3p, hsa-miR-302b-3p, hsa-miR-302c-3p, hsa-miR-302d-3p, hsa-miR-302e, hsa-miR-30a-5p, hsa-miR-3120-3p, hsa-miR-3124-3p, hsa-miR-3125, hsa-miR-3126-5p, hsa-miR-3148, hsa-miR-3153, hsa-miR-3155a, hsa-miR-3155b, hsa-miR-3163,
hsa-miR-3173-3p, hsa-miR-3175, hsa-miR-3180-5p, hsa-miR-3191-5p, hsa-miR-3194-3p, hsa-miR-3200-5p, hsa-miR-320a-3p, hsa-miR-324-3p, hsa-miR-329-3p, hsa-miR-335-5p, hsa-miR-33a-3p, hsa-miR-340-5p, hsa-miR-342-3p, hsa-miR-34a-3p, hsa-miR-34a-5p, hsa-miR-34b-5p, hsa-miR-3609, hsa-miR-3613-3p, hsa-miR-3617-3p, hsa-miR-362-3p, hsa-miR-363-5p, hsa-miR-3646, hsa-miR-3662, hsa-miR-369-3p, hsa-miR-372-3p,
hsa-miR-373-3p, hsa-miR-374a-5p, hsa-miR-374b-5p, hsa-miR-375-3p, hsa-miR-376a-3p, hsa-miR-376c-3p, hsa-miR-377-3p, hsa-miR-378a-3p, hsa-miR-383-5p, hsa-miR-3915, hsa-miR-3916, hsa-miR-3919, hsa-miR-3924, hsa-miR-3927-3p, hsa-miR-3928-3p, hsa-miR-3934-5p, hsa-miR-3935, hsa-miR-3941, hsa-miR-410-3p, hsa-miR-411-5p, hsa-miR-424-5p, hsa-miR-4260, hsa-miR-4268, hsa-miR-4282, hsa-miR-4299,
hsa-miR-4310, hsa-miR-433-3p, hsa-miR-4423-3p, hsa-miR-4433a-5p, hsa-miR-4433b-5p, hsa-miR-4438, hsa-miR-4448, hsa-miR-4456, hsa-miR-4458, hsa-miR-448, hsa-miR-449c-5p, hsa-miR-4500, hsa-miR-4508, hsa-miR-450a-2-3p, hsa-miR-4510, hsa-miR-4511, hsa-miR-4519, hsa-miR-4525, hsa-miR-4535, hsa-miR-4539, hsa-miR-4632-3p, hsa-miR-4639-3p, hsa-miR-4641, hsa-miR-4643, hsa-miR-4655-5p,
hsa-miR-466, hsa-miR-4665-5p, hsa-miR-4668-5p, hsa-miR-4670-3p, hsa-miR-4701-5p, hsa-miR-4706, hsa-miR-4710, hsa-miR-4723-5p, hsa-miR-4727-5p, hsa-miR-4747-5p, hsa-miR-4749-5p, hsa-miR-4755-3p, hsa-miR-4779, hsa-miR-4789-3p, hsa-miR-4789-5p, hsa-miR-4796-5p, hsa-miR-4800-5p, hsa-miR-484, hsa-miR-486-3p, hsa-miR-486-5p, hsa-miR-488-5p, hsa-miR-492, hsa-miR-494-3p, hsa-miR-497-5p, hsa-miR-5001-3p,
hsa-miR-5003-5p, hsa-miR-5010-5p, hsa-miR-5011-5p, hsa-miR-502-5p, hsa-miR-503-5p, hsa-miR-5090, hsa-miR-511-3p, hsa-miR-518c-5p, hsa-miR-5196-5p, hsa-miR-5197-3p, hsa-miR-520a-3p, hsa-miR-520a-5p, hsa-miR-520b-3p, hsa-miR-520c-3p, hsa-miR-520d-3p, hsa-miR-520e-3p, hsa-miR-522-3p, hsa-miR-525-5p, hsa-miR-539-5p, hsa-miR-541-5p, hsa-miR-544a, hsa-miR-545-3p, hsa-miR-548ac, hsa-miR-548ae-3p, hsa-miR-548ah-3p,
hsa-miR-548ah-5p, hsa-miR-548aj-3p, hsa-miR-548am-3p, hsa-miR-548aq-3p, hsa-miR-548as-3p, hsa-miR-548at-5p, hsa-miR-548az-5p, hsa-miR-548bb-3p, hsa-miR-548c-3p, hsa-miR-548d-3p, hsa-miR-548h-3p, hsa-miR-548j-3p, hsa-miR-548n, hsa-miR-548q, hsa-miR-548t-5p, hsa-miR-548u, hsa-miR-548x-3p, hsa-miR-548z, hsa-miR-551b-5p, hsa-miR-5572, hsa-miR-558, hsa-miR-5586-3p, hsa-miR-5681a, hsa-miR-5692b, hsa-miR-5692c,
hsa-miR-5698, hsa-miR-570-3p, hsa-miR-577, hsa-miR-583, hsa-miR-588, hsa-miR-592, hsa-miR-597-5p, hsa-miR-603, hsa-miR-6077, hsa-miR-6081, hsa-miR-6084, hsa-miR-6124, hsa-miR-6127, hsa-miR-6129, hsa-miR-6130, hsa-miR-6133, hsa-miR-615-3p, hsa-miR-6165, hsa-miR-625-5p, hsa-miR-629-3p, hsa-miR-630, hsa-miR-635, hsa-miR-6511a-5p, hsa-miR-654-3p, hsa-miR-659-5p,
hsa-miR-660-3p, hsa-miR-663a, hsa-miR-6727-5p, hsa-miR-6731-5p, hsa-miR-6733-5p, hsa-miR-6738-3p, hsa-miR-6739-5p, hsa-miR-6740-5p, hsa-miR-6745, hsa-miR-675-3p, hsa-miR-6751-5p, hsa-miR-6762-3p, hsa-miR-6764-3p, hsa-miR-6770-5p, hsa-miR-6772-3p, hsa-miR-6774-5p, hsa-miR-6775-5p, hsa-miR-6783-5p, hsa-miR-6787-5p, hsa-miR-6791-3p, hsa-miR-6794-3p, hsa-miR-6803-5p, hsa-miR-6804-5p, hsa-miR-6808-5p, hsa-miR-6817-3p,
hsa-miR-6824-3p, hsa-miR-6829-3p, hsa-miR-6831-5p, hsa-miR-6834-5p, hsa-miR-6838-5p, hsa-miR-6856-3p, hsa-miR-6859-5p, hsa-miR-6861-3p, hsa-miR-6867-5p, hsa-miR-6870-5p, hsa-miR-6873-3p, hsa-miR-6875-5p, hsa-miR-6884-3p, hsa-miR-6891-5p, hsa-miR-6893-5p, hsa-miR-7-1-3p, hsa-miR-7-5p, hsa-miR-7108-3p, hsa-miR-7109-5p, hsa-miR-7110-3p, hsa-miR-7111-5p, hsa-miR-7151-5p, hsa-miR-7157-5p, hsa-miR-7161-3p, hsa-miR-7161-5p,
hsa-miR-760, hsa-miR-7853-5p, hsa-miR-7855-5p, hsa-miR-7978, hsa-miR-8060, hsa-miR-8071, hsa-miR-8073, hsa-miR-8085, hsa-miR-8485, hsa-miR-885-3p, hsa-miR-885-5p, hsa-miR-92a-3p, hsa-miR-92b-3p, hsa-miR-93-5p, hsa-miR-940, hsa-miR-9500, hsa-miR-96-3p, hsa-miR-96-5p, hsa-miR-98-5p, hsa-miR-99a-5p, hsa-miR-99b-5p
